# Joint Stiffness

Organism: Homo sapiens
Source: Harmonizome dataset DisGeNET Gene-Phenotype Associations
Set type: phenotype
Association: gene-phenotype associations curated from genetic association studies
Measurement: genetic association by data aggregation from genome-wide association and other genetic association studies

Joint stiffness is a perceived sensation of tightness in a joint or joints when attempting to move them after a period of inactivity. Joint stiffness typically subsides over time. (Human Phenotype Ontology, HP_0001387)

Genes (162):
ROM1, PTF1A, FGFR3, TGDS, EED, PIEZO2, IRF6, CISD2, ADAMTS2, ATAD1, LEMD3, ACTG1, GLB1, SUZ12, LTBP3, WFS1, EPG5, MMP13, ADAMTS10, HPGD, BAZ1B, FLNA, L1CAM, MAP3K7, LMNA,
AGA, COL6A2, PRDM16, SRCAP, NAGLU, IDH2, SLC16A2, SLC6A5, WRN, COL12A1, HDAC8, ELN, PSMB8, KRT83, ZMPSTE24, COL1A1, GTF2I, EZH2, RAB3GAP2, GLRB, SALL4, GABRD, TRPV4, MYBPC1, PCYT1A,
PAX3, FHL1, ATRX, PTPN22, MYH3, SH3PXD2B, COL6A1, TPM2, GUSB, FGF9, CLIP2, PTEN, SMC1A, FGFR2, KMT2A, HSPG2, RAI1, ERCC2, SKI, TMEM43, TNNT3, NOG, RAB18, GDF5, GNPTG,
GNS, GTF2IRD1, TNNI2, MFN2, GPHN, AKT1, SUMF1, MECP2, EMG1, KCNAB2, ERCC6, ADAMTS17, PTH1R, ALDH3A2, IQSEC2, TBL2, BANF1, CYP27A1, BMPR1B, SGSH, IDH1, NALCN, MACROH2A1, GLRA1, FKBP10,
FBN2, MATN3, DYM, DEAF1, TBX5, ERCC5, NSD1, SLC26A2, VANGL1, SHOX, RAB3GAP1, ERGIC1, SETD5, PNKD, COL1A2, OCRL, INPPL1, ADAMTSL2, ASAH1, GNPTAB, SF3B4, ACTB, NIPBL, ADAMTSL4, COL6A3,
RAD21, PTH, LMX1B, SYNE1, COMP, FLII, LIMK1, PITX1, CBS, COL2A1, ASPN, UBA1, NPR2, COL11A2, ANTXR2, PRRT2, RFC2, SYNE2, SMAD4, EMD, ERCC1, CCN6, FBN1, ARSB, ACTG2,
MMP9, FUZ, PLOD2, NT5E, HGD, IDUA, RERE, SMC3, HGSNAT, GTPBP2, LTBP2, TBC1D20

Link: https://www.disgenet.org/browser/0/1/0/C0162298
